Organism: Mus musculus
Source: miEAA, miRWalk GO mature

microRNAs (2):
- mmu-miR-203-3p
- mmu-miR-92a-3p

microRNA set: GO0045617 negative regulation of keratinocyte differentiation
